# RP11-180P8.4

Organism: Homo sapiens
Source: miEAA, NPInter mature

microRNAs (2):
- hsa-miR-145-3p
- hsa-miR-5195-3p
